GO term: inositol diphosphate tetrakisphosphate diphosphatase activity
Species: Schizosaccharomyces pombe
Database: Gene Ontology annotations
Description: Catalysis of the reaction: diphospho-1D-myo-inositol tetrakisphosphate + H2O = 1D-myo-inositol pentakisphosphate + phosphate.
Identifier: GO:0052840
Parent terms: is a diphosphoinositol-polyphosphate diphosphatase activity
Aspect: molecular function
Evidence codes: IBA biological aspect of ancestor

Genes annotated directly (1):
- siw14 (inositol pyrophosphatase Siw14): enables, IBA
